Organism: Rattus norvegicus
Source: Gene Ontology annotations
Aspect: biological process
Evidence codes: IBA biological aspect of ancestor; IDA direct assay; IEA electronic annotation; IMP mutant phenotype; ISO sequence orthology; ISS sequence or structural similarity

Genes annotated directly (13):
- Mtor (mechanistic target of rapamycin kinase): involved in, IMP PMID:21357504
- Rasd2 (RASD family, member 2): involved in, IDA PMID:19498170
- Bag5 (BAG cochaperone 5): involved in, IDA PMID:15603737; IBA; IEA; ISO
- Arrb2 (arrestin, beta 2): involved in, IMP PMID:20650893
- N4bp1 (Nedd4 binding protein 1): involved in, IBA; IEA; ISO
- Park7 (Parkinsonism associated deglycase): acts upstream of, ISO | involved in, ISS; ISO
- Rps3l1 (ribosomal protein S3 like 1): involved in, IEA
- Minar1 (membrane integral NOTCH2 associated receptor 1): involved in, IMP PMID:30080879; IEA; ISO
- Nxn (nucleoredoxin): involved in, IBA; IEA; ISO
- Ubxn1 (UBX domain protein 1): involved in, ISS; IBA; ISO
- Svbp (small vasohibin binding protein): acts upstream of or within, ISO | involved in, IBA
- Chp1 (calcineurin-like EF-hand protein 1): involved in, IDA PMID:21543739
- Klhl40 (kelch-like family member 40): acts upstream of or within, ISO | involved in, IBA

Genes annotated directly: involved in, ISO (16):
Spry2 Hspa1a Hspa1b Cav1 Senp2 Rps3 Hdac8 Akt1 Spopl Prmt3 Adgrb1 Camlg Pinx1 Prkce Mir101a Mir101-2

Genes annotated directly: involved in, ISS; ISO (10):
Bex1 Bex2 Bex4 Cry1 Gtpbp4 Ogt Per2 Sirt7 Ufl1 Wnk1

Genes annotated directly: acts upstream of or within, ISO (6):
- Atg5 (autophagy related 5)
- Cdk5 (cyclin-dependent kinase 5)
- Fyn (FYN proto-oncogene, Src family tyrosine kinase)
- Gclc (glutamate-cysteine ligase, catalytic subunit)
- Pabpn1l (PABPN1 like)
- Peli3 (pellino E3 ubiquitin protein ligase family member 3)

Genes annotated directly: involved in, IEA; ISO (10):
- Bag2 (BAG cochaperone 2)
- Cep78 (centrosomal protein 78)
- Dnaja1 (DnaJ heat shock protein family (Hsp40) member A1)
- Gnl3l (G protein nucleolar 3 like)
- Isg15 (ISG15 ubiquitin-like modifier)
- Ivns1abp (influenza virus NS1A binding protein)
- Sh3rf2 (SH3 domain containing ring finger 2)
- Tnfaip3 (TNF alpha induced protein 3)
- Tspo (translocator protein)
- U2af2 (U2 small nuclear RNA auxiliary factor 2)

Genes annotated directly: involved in, ISS; IEA; ISO (6):
- Sqstm1 (sequestosome 1)
- Usp4 (ubiquitin specific peptidase 4)
- Prkcg (protein kinase C, gamma)
- Bex3 (brain expressed X-linked 3)
- Vps28 (VPS28 subunit of ESCRT-I)
- Cdk1 (cyclin-dependent kinase 1)

Further genes annotated to more specific terms (15):
Marchf7 Gps2 Dysf Mir138-1 Cep63 Ppial4d Ttc36 Stk33 Mad2l2 Taf1 Trim44 Plaa Ppia Parp10 Mir138-2

GO term: negative regulation of protein ubiquitination
Any process that stops, prevents, or reduces the frequency, rate or extent of the addition of ubiquitin groups to a protein.
Identifier: GO:0031397
Synonyms: down regulation of protein ubiquitination; down-regulation of protein ubiquitination; downregulation of protein ubiquitination
Parent terms: is a regulation of protein ubiquitination; is a negative regulation of protein modification by small protein conjugation or removal
Regulates: negatively regulates protein ubiquitination
Child terms with annotated genes: negative regulation of ubiquitin-protein transferase activity (1); negative regulation of protein polyubiquitination (12); negative regulation of protein autoubiquitination (2)
